RPS27 (Homo sapiens): relations recorded in MSigDB transcription factor motif sets

RPS27 has its expression controlled by FOXF2; FOXO4; STAT1.